microRNA set: mir-320
Organism: Sus scrofa
Source: miEAA, miRBase Family precursor

microRNAs (1):
- ssc-mir-320
